miR-423-3p
Homo sapiens, TargetScan Human 7.2

Method: predicted from conserved seed matches in 3' UTRs; 8mer sites are usually the strongest, then 7mer-m8 and 7mer-A1

Predicted targets whose best site is 7mer-a1 (1):
- ARFGAP1 (ARF GTPase activating protein 1)

Predicted targets whose best site is 7mer-m8 (12):
AC007375.3, CINP, GBX2, KCTD2, LGALSL, MIGA2, MYO9A, RNF19B, VLDLR, WDR91, WTIP, ZBTB7A

Predicted targets whose best site is 8mer (4):
- FAM222B (family with sequence similarity 222 member B)
- PABPC1 (poly(A) binding protein cytoplasmic 1)
- BCORL1 (BCL6 corepressor like 1)
- RAP2C (RAP2C, member of RAS oncogene family)
